Synaptic term: postsynaptic recycling endosome
Species: Homo sapiens
Database: SynGO
GO term: GO:0098837

Annotated genes (1):
- RAB11A (RAB11A, member RAS oncogene family): PMID 26565907 (cultneuron, confocal, overexpression)
